Relations of Homo sapiens PHLDB1 in curated interaction databases, through Pathway Commons

PHLDB1 interacts with ANLN (BioGRID) [PMID 31586073]; ATG16L1 (BioGRID) [PMID 37689310]; BAG3 (IntAct/BioGRID) [PMID 25036637]; CCDC8 (BioGRID) [PMID 24711643]; CDK5RAP2 (IntAct) [PMID 35709258]; CFTR (IntAct) [PMID 36012204]; CIAO1 (BioGRID) [PMID 37689310]; EGLN3 (IntAct/BioGRID) [PMID 26972000]; FGFR4 (IntAct/BioGRID) [PMID 35384245]; FXR1 (IntAct/BioGRID) [PMID 21653829]; FXR2 (IntAct/BioGRID) [PMID 21653829, 29395067]; GAN (BioGRID) [PMID 26460568]; HNRNPL (BioGRID) [PMID 28611215]; HRAS (IntAct/BioGRID) [PMID 30194290]; KRAS (IntAct/BioGRID) [PMID 30194290, 34079125]; MKI67 (IntAct/BioGRID) [PMID 30021884]; MYC (BioGRID) [PMID 29467282]; NR3C1 (BioGRID) [PMID 31182584]; NRAS (IntAct/BioGRID) [PMID 30194290, 30639242]; NTRK1 (BioGRID) [PMID 25921289]; OCLN (BioGRID) [PMID 34079125]; RIGI (BioGRID) [PMID 32513696]; RPS25 (IntAct/BioGRID) [PMID 30021884]; SFN (IntAct/BioGRID) [PMID 36931259]; SH3KBP1 (BioGRID) [PMID 19531213].
PHLDB1 interacts with SHANK3 (IntAct/BioGRID) [PMID 21653829]; SRPK2 (BioGRID) [PMID 26167880]; TOP3B (BioGRID) [PMID 35748872]; TRIM67 (BioGRID) [PMID 36215168]; TSC1 (IntAct/BioGRID) [PMID 21653829]; TSC2 (IntAct/BioGRID) [PMID 21653829]; UBC (IntAct) [PMID 26496610]; XPO1 (BioGRID) [PMID 26673895]; YWHAB (IntAct/BioGRID) [PMID 36931259]; YWHAE (IntAct/BioGRID) [PMID 35271311, 36931259]; YWHAG (IntAct/BioGRID) [PMID 36931259]; YWHAH (IntAct/BioGRID) [PMID 36931259]; YWHAQ (IntAct/BioGRID) [PMID 36931259]; YWHAZ (IntAct/BioGRID) [PMID 35271311, 36931259]; ZC3H18 (BioGRID) [PMID 29298432].